Curated Gene Ontology annotations of one organism
Evidence codes: ISS sequence or structural similarity

mitochondrial inner membrane (cellular component, GO:0005743)
- MT-CYB (Cytochrome b): located in, ISS

Organism: Sorex antinorii
